Organism: Homo sapiens
Source: Harmonizome dataset PFOCR Pathway Figure Associations 2023
Set type: pathway

Genes (9):
CBL, CRK, GAB1, GRB2, HGF, MET, PLCG1, SRC, STAT3

Gene set: PMC3225017__F2
c-MET signaling adaptors and mediators (Pathway Figure Optical Character Recognition, )
Study: PMC3225017
Link: https://pfocr.wikipathways.org/figures/PMC3225017__F2.html
